Gene set: Trk receptor signaling mediated by PI3K and PLC-gamma
Species: Homo sapiens
Database: Harmonizome dataset PID Pathways
Link: http://public.ndexbio.org/#/network/4037def0-6196-11e5-8ac5-06603eb7f303
Set type: pathway
Association: protein-pathway associations from curated pathways
Measurement: association by literature curation

Genes (34):
YWHAQ, GSK3B, BAD, PIK3CA, PDPK1, HRAS, TRPV1, SHC1, YWHAB, CREB1, GAB1, AGAP2, NGF, SRC, STAT5A, CAMK2A, FOXO3, TRPC3, GRB2, EPB41L1, YWHAZ, EGR1, AKT1, PRKCD, NRAS,
SOS1, PLCG1, YWHAG, YWHAE, CAMK4, PIK3R1, CCND1, YWHAH, SFN
